# PMC8767007-Table 2.XLSX-CVD CKD ALL UD-CKD Up All

Organism: Homo sapiens
Source: Enrichr library Rummagene signatures
Set type: gene sets mined from supplementary tables of open-access papers
Resource: https://rummagene.com/

Labelled up (583):
ABCA1, ABCA7, ABHD3, ABL2, ACAD11, ACCS, ADAM23, ADCY1, AGAP3, AGTPBP1, AHNAK, AIM2, AKAP13, AKAP17A, AKAP17BP, ALDH3A2, ALG13, ALPK1, AMFR, AMT, AMY1A, AMY1B, AMY1C, AMY2A, AMY2B,
ANAPC4, ANKRD12, ANKRD26, ANXA1, ANXA2, ANXA2P2, ANXA4, APAF1, ARG1, ARGLU1, ARMCX3, ATG16L2, ATM, ATP2B4, ATP2C1, ATP5MJ, ATP6V1C1, BARD1, BAZ1A, BAZ2B, BCL2A1, BCL6, BCLAF1, BEX1, BEX2,
BIN1, BTAF1, BTF3, BTRC, BUB1B, CA7, CACTIN, CALR, CALU, CAPN3, CASP1, CASP4, CASP5, CCDC14, CCDC93, CCL19, CCNL1, CCNT2, CCPG1, CCR6, CD177, CD40, CD52, CD59, CD79A,
CDK1, CDK5RAP3, CDK6, CDKAL1, CEACAM1, CEACAM5, CEACAM6, CEACAM7, CEBPE, CELF2, CENATAC, CEP135, CEP192, CEP70, CFAP70, CHD5, CITED4, CLDN3, CLDND2, CLEC12A, CLK1, CLK4, CMTM6, CNOT4, CNTRL,
COG3, COL4A2, COL6A1, COL9A2, COX6C, COX7B, COX7C, COXFA4, CPT1B, CREB1, CREBZF, CRYAB, CSAD, CTSK, CYP3A43, CYP3A5, CYP4A11, CYP4A22, D2HGDH, DBI, DDX3X, DDX5, DEDD, DENND3, DENND4B,
DEPDC1, DICER1, DIDO1, DMTF1, DMXL2, DNAH1, DNAJC28, DOCK11, DPEP2, DPEP3, DPYSL2, DUSP2, DYNC1LI2, EAF2, ECHDC2, EEIG1, EGR1, EIF3C, EIF3CL, ELL, EMID1, EMP1, ENO2, EPHA5, EPM2AIP1,
ERCC4, ERCC5, ERN2, ERO1A, EXOC1, EZR, FABP3, FAM111A, FAM156A, FAM156B, FAM20B, FGF2, FGR, FNBP4, FOLR1, FOXC2, GABPB2, GAL3ST4, GATA3, GDF15, GDPD3, GGA2, GGNBP2, GIMAP7, GJC1,
GLP1R, GPA33, GPCPD1, GRIN2A, GRN, GSAP, HBEGF, HES2, HINT1, HMBOX1, HMGB2, HNRNPA2B1, HNRNPA3, HNRNPD, HNRNPDL, HNRNPH1, HOMER3, HSP90AA1, HSP90AA4P, HSP90B1, HSP90B2P, HUWE1, HYPK, IFFO1, IFI44,
IFI44L, IFNGR1, IL18, IL18R1, IL18RAP, IL27, INAVA, INO80D, IRAK3, IRF6, IRGQ, ITGAX, ITGB1, ITGB5, JAK2, JAK3, JMJD1C, JMJD7-PLA2G4B, JPT1, JUN, JUND, KALRN, KAT2B, KCNJ16, KDM5D,
KIR2DL1, KIR2DL2, KIR2DL3, KIR2DL4, KIR2DL5A, KIR2DL5B, KIR2DP1, KIR2DS1, KIR2DS2, KIR2DS3, KIR2DS4, KIR2DS5, KIR3DL1, KIR3DL2, KIR3DL3, KIR3DP1, KIR3DS1, KLF16, KRTAP1-1, KRTAP1-3, KRTAP1-4, KRTAP1-5, KRTAP4-1, KRTAP5-10, KRTAP5-2,
KRTAP5-4, KRTAP5-7, KRTAP5-8, KTN1, LAMP1, LARP7, LEP, LILRA1, LILRA2, LILRA3, LILRA4, LILRA6, LILRB1, LILRB2, LILRB5, LMO4, LPAR2, LPP, LRCH4, LRP12, LRRC61, LRTM1, LTB, LTN1, LUC7L,
LUC7L3, MACF1, MAN2C1, MANBA, MANF, MAPK6, MAPK8IP3, MARCKS, MBD6, MCAT, MCEMP1, MCM3AP, MCOLN2, MEGF6, METAP2, METTL3, MICAL1, MKI67, MKLN1, MKNK1, MKNK2, MLKL, MMP7, MORF4L1, MPP2,
MS4A14, MS4A7, MSH3, MT1X, MT2A, MTIF2, MYCL, MYCLP1, MYL12A, MYL12B, MYLIP, N4BP2L2, NABP1, NBEAL2, NCR1, NDUFAF3, NFE2L1, NIN, NIPBL, NKTR, NNMT, NOL12, NOP58, NPEPL1, NPHP3,
NPPB, NPR3, NR4A1, NUDT16, NXF1, OGA, OGT, PAM, PAN2, PARP9, PATL2, PAWR, PAXBP1, PCDHGC3, PCLAF, PCM1, PCNX1, PDCD7, PEG10, PFDN5, PFKFB3, PGGHG, PHF20L1, PHF3, PHIP,
PIEZO1, PIGO, PIGR, PLA2G4B, PLA2G6, PLBD1, PLCB2, PLCH2, PLIN2, PLSCR1, PML, PNISR, PNN, PNPT1, POFUT2, POLR2J, POLR2J2, POLR2J3, POLR2K, PPDPF, PPFIA1, PPIG, PPM1F, PPWD1, PRKN,
PRND, PRPF3, PRRC2C, PRSS36, PSG1, PSG3, PSG4, PSG6, PSG7, PSG8, PSG9, PSMD7, PTAR1, PTMA, PTPRE, PTPRF, PURB, PVRIG, R3HDM2, RAB11FIP2, RAB11FIP3, RAB24, RAB40A, RAB40AL, RAB40B,
RAD23B, RARA, RB1CC1, RBBP8, RBM25, RBM5, RBM6, RELCH, RERE, RESF1, REV1, RGL2, RGS16, RNASE1, RNF146, RNF17, RPL31, RPL34, RPL7L1, RPL9, RPLP2, RPS13, RPS17, RPS24, RPS27L,
RPS3A, RPS7, RRBP1, RSRP1, RTRAF, S100A10, S100A13, S100A2, SAMD9L, SCAF11, SERPINB9, SETD2, SF3B1, SGSM2, SHISA5, SIPA1L2, SLC12A9, SLC16A12, SLC17A3, SLC17A7, SLC20A1, SLC23A2, SLC26A6, SLC27A1, SLC2A14,
SLC2A3, SLC37A3, SLC44A4, SLC7A6, SLTM, SMC3, SMG1, SNRNP70, SNRPG, SNRPGP15, SNX1, SNX10, SNX16, SOCS3, SOX4, SPDYE4, SPEN, SPG7, SPNS2, SPOCK2, SPON2, SPP1, SRRM2, SRSF5, SRSF6,
SSB, SSH2, STAB2, STAT2, STEAP1, STEAP1B, STK36, STK38, STMN4, STX16, STX2, STXBP3, SUGP2, SYNE2, SYNGR2, TACSTD2, TAF15, TAF1C, TAGLN, TAX1BP1, TCAF1, TCIRG1, TCL1A, TFRC, THOC1,
THY1, TIA1, TLE6, TLR5, TMA7, TMA7B, TMEM106C, TMEM127, TMEM181, TMEM59L, TMEM9B, TMX1, TNFAIP2, TNFRSF10A, TNFRSF10B, TNFRSF10C, TNFRSF10D, TNFSF10, TNK2, TOP2B, TPM2, TPR, TRABD, TRAM1, TREM1,
TRIB1, TRIM25, TRIM6, TRMT13, TTC13, TTC14, TTC3, TUBA1C, TUBGCP6, TUG1, TYK2, UBXN4, UIMC1, UPF2, UPF3A, UPF3B, UQCRB, UVSSA, VAMP1, VAT1, VIM, VPS35, VPS9D1, VSIG10L, WASH2P,
WASH3P, WASH4P, WASH6P, WASHC1, WDR33, WFDC2, XAF1, XBP1, XYLT1, YBX1, YTHDC1, YWHAB, YWHAQ, ZBED5, ZC3HAV1, ZDHHC17, ZFC3H1, ZFP36, ZFP36L1, ZFP36L2, ZFPM1, ZMPSTE24, ZNF106, ZNF266, ZNF286A,
ZNF286B, ZNF557, ZNF558, ZNF561, ZNF562, ZNF646, ZNF878, ZRANB2

Study: PMC8767007
